Organism: Mus musculus
Source: MSigDB 2026.2.Mm, Mammalian Phenotype Ontology

Members (163):
Serpina6, Epc1, Gsk3b, Gpr158, Dhrs4, Gabbr1, Rln3, Htr2c, Uchl1, Crhr2, Adra2c, Asxl1, Drd1, Dctn1, Morc1, Slc17a5, Pawr, Ttll7, Frzb, Hdac4, Men1, Atp1a2, Fosb, Tac1, Gnpat,
Grin2a, Cnr1, Lmtk3, Arhgef10, Setd1a, Haao, Car1, Zfyve27, Ptprg, Afm, Tph2, Mplkip, Arid1b, Ccdc141, Pth2r, Elof1, Fam3d, Slc12a6, Dusp1, Kmo, Entpd1, Zfp521, Slc6a4, Med18, Fkbp5,
Dolk, Dgkh, Oprd1, Miga2, Dgcr8, Tnf, Pdlim5, Qrfp, Pianp, Dlk2, Adad2, Dntt, Wfs1, Smpd1, Csmd1, Tnnc1, Ptprt, Hcrtr1, Mag, Vrk2, Trhr, Slc18a2, St3gal4, Zfp715, Hprt1,
Garem2, Jup, Il6, Clvs1, Htr1a, Thop1, Calhm2, Pex5l, Hgs, Mta3, Gabrd, Disc1, Ube3a, Gabbr2, Adcy7, Pitx3, Nr4a2, Csf1r, Rrp8, Hcn2, Tafa2, Sigmar1, Phf8, Trhr2, Ppp1r9b,
Tafa5, Ifngr1, Fzd3, Gpr26, Gad2, Ppargc1a, B3gnt2, Tsc2, Slitrk2, Slc6a2, Crtc1, Elmod1, Hcrtr2, Mysm1, Cacna1c, Gpr156, Sppl3, Slitrk1, Stx1a, Fgf13, Usp46, Ptgfrn, Pde1b, Maoa, Lrtm2,
B3galt2, Hnf4g, Bdnf, Adcy2, Slc17a7, Chst3, Maged1, Zzef1, Cpe, Grin2b, Nos1, Cer1, Cry1, P2rx7, Rnf180, Pcdh17, Hcn1, Kmt2d, Asah1, Per3, Adgrb2, S100a10, Sirpa, Cmya5, Fam161a,
Iglon5, Hivep2, Oprm1, Chdh, Glo1, Caskin1, Kcnh1, Adcy3, Camk2a, Parp8, Cd47, Slc24a3, Ncald

Set: MP_ABNORMAL_DEPRESSION_RELATED_BEHAVIOR
responses to a stressful situation or stimulus, or failure to seek pleasurable stimuli
Exact source: MP:0003360
